Organism: Sus scrofa
Source: Gene Ontology annotations
Aspect: biological process
Evidence codes: IEA electronic annotation

Genes annotated directly (1):
- NLRP6 (NLR family pyrin domain containing 6): involved in, IEA

GO term: NLRP6 inflammasome complex assembly
The aggregation, arrangement and bonding together of a set of components to form a NLRP6 inflammasome complex.
Identifier: GO:0140739
Parent terms: is a canonical inflammasome complex assembly
